Organism: Homo sapiens
Source: miEAA, TransmiR Transcription factors precursor

microRNAs (2):
hsa-mir-12136, hsa-mir-4485

microRNA set: OVOL2
